Relations of Homo sapiens HRH2 in curated interaction databases, through Pathway Commons

HRH2 interacts with GPRASP1 (BIND) [PMID 15086532]; GPRASP2 (BIND/HPRD) [PMID 15086532].